# PID_CONE_PATHWAY

Organism: Rattus norvegicus
Source: MSigDB C2, Enrichment Map gene sets
Note: members projected from human orthologs

Genes (20):
- Arr3 (arrestin 3)
- Cnga3 (cyclic nucleotide gated channel subunit alpha 3)
- Cngb3 (cyclic nucleotide gated channel subunit beta 3)
- Gnat2 (G protein subunit alpha transducin 2)
- Gnb3 (G protein subunit beta 3)
- Gnb5 (G protein subunit beta 5)
- Gngt2 (G protein subunit gamma transducin 2)
- Grk1 (G protein-coupled receptor kinase 1)
- Guca1a (guanylate cyclase activator 1A)
- Guca1b (guanylate cyclase activator 1B)
- Gucy2e (guanylate cyclase 2E)
- Gucy2f (guanylate cyclase 2F)
- Lrat (lecithin retinol acyltransferase)
- Pde6c (phosphodiesterase 6C)
- Pde6h (phosphodiesterase 6H)
- Rdh12 (retinol dehydrogenase 12)
- Rgs9 (regulator of G-protein signaling 9)
- Rgs9bp (regulator of G protein signaling 9 binding protein)
- Rpe65 (retinoid isomerohydrolase RPE65)
- Slc24a2 (solute carrier family 24 member 2)
